Organism: Mus musculus
Source: Gene Ontology annotations
Aspect: biological process
Evidence codes: IMP mutant phenotype; ISO sequence orthology

Genes annotated directly (2):
- Cadps (Ca2+-dependent secretion activator): involved in, ISO
- Syt4 (synaptotagmin IV): involved in, IMP (occurs in pituitary gland) PMID:18468511

GO term: positive regulation of dense core granule exocytosis
Any process that activates or increases the frequency, rate or extent of dense core granule exocytosis.
Identifier: GO:1905415
Synonyms: positive regulation of dense core vesicle exocytosis; up regulation of dense core granule exocytosis; up regulation of dense core vesicle exocytosis; up-regulation of dense core granule exocytosis; up-regulation of dense core vesicle exocytosis; upregulation of dense core granule exocytosis
Parent terms: is a positive regulation of calcium ion-dependent exocytosis; is a regulation of dense core granule exocytosis
Regulates: positively regulates dense core granule exocytosis
